Organism: Homo sapiens
Source: GTRD 20.06 (part 9 of 13)
Method: at least one ChIP-seq meta-cluster of the factor in the promoter, -1000 to +100 bp from the transcription start site

Bound genes, continued:
KRT8P47 KRT8P5 KRT8P50 KRT8P7 KRTAP1-1 KRTAP1-4 KRTAP1-5 KRTAP10-1 KRTAP10-6 KRTAP10-9 KRTAP12-1 KRTAP12-3 KRTAP13-5P KRTAP17-1 KRTAP19-4 KRTAP19-5 KRTAP19-7 KRTAP2-1 KRTAP2-4 KRTAP20-1 KRTAP20-4 KRTAP29-1 KRTAP3-1 KRTAP3-2 KRTAP3-3
KRTAP3-4P KRTAP4-16 KRTAP4-2 KRTAP4-6 KRTAP4-8 KRTAP4-9 KRTAP5-11 KRTAP5-14P KRTAP5-2 KRTAP5-3 KRTAP5-5 KRTAP5-6 KRTAP5-8 KRTAP5-AS1 KRTAP6-2 KRTAP8-1 KRTAP9-6 KRTAP9-9 KRTCAP2 KRTCAP3 KRTDAP KSR1 KSR2 KTI12 KTN1
KTN1-AS1 KU-MEL-3 KXD1 KY KYAT1 KYAT3 KYNU L1CAM L2HGDH L34079.3 L3HYPDH L3MBTL1 L3MBTL2 L3MBTL3 L3MBTL4 LACC1 LACTB LACTB2 LACTB2-AS1 LACTBL1 LAD1 LAGE3 LAIR1 LAIR2 LALBA
LAMA1 LAMA2 LAMA3 LAMA4 LAMA5 LAMA5-AS1 LAMB1 LAMB2 LAMB3 LAMB4 LAMC1 LAMC2 LAMC3 LAMP1 LAMP2 LAMP3 LAMP5 LAMTOR1 LAMTOR2 LAMTOR3 LAMTOR4 LAMTOR5 LAMTOR5-AS1 LANCL1 LANCL2
LAP3 LAPTM4A LAPTM4B LAPTM5 LARGE1 LARGE1-AS1 LARGE2 LARP1 LARP1B LARP1BP1 LARP1BP2 LARP4 LARP4B LARP4B-DT LARP7 LARP7P1 LARS1 LARS2 LAS1L LASP1 LAT LAT2 LATS1 LATS2 LAX1
LAYN LBH LBHD1 LBP LBR LBX1 LBX1-AS1 LBX2 LBX2-AS1 LCA5 LCA5L LCAT LCDR LCE1B LCE1C LCE1E LCE2C LCE3A LCE3C LCE3D LCE6A LCEP2 LCK LCLAT1 LCMT1
LCMT1-AS1 LCMT1-AS2 LCMT2 LCN1 LCN10 LCN12 LCN15 LCN1P1 LCN2 LCN6 LCN8 LCN9 LCNL1 LCOR LCORL LCP1 LCP2 LCT LCT-AS1 LCTL LDAF1 LDAH LDB1 LDB2 LDB3
LDC1P LDHA LDHAL6A LDHAL6B LDHB LDHC LDHD LDLR LDLRAD2 LDLRAD3 LDLRAD4 LDLRAD4-AS3 LDLRAP1 LEAP2 LECT2 LEF1 LEF1-AS1 LEFTY1 LEFTY2 LEFTY3P LEKR1 LEMD1 LEMD1-AS1 LEMD1-DT LEMD2
LEMD3 LENEP LENG1 LENG8 LENG8-AS1 LENG9 LEO1 LEP LEPR LEPROT LEPROTL1 LERFS LETM1 LETM1P1 LETM2 LETMD1 LETR1 LEUTX LFNG LGALS1 LGALS12 LGALS13 LGALS14 LGALS2 LGALS3
LGALS3BP LGALS4 LGALS7 LGALS8 LGALS8-AS1 LGALS9 LGALS9C LGALSL LGI1 LGI2 LGI3 LGI4 LGMN LGR4 LGR4-AS1 LGR5 LGR6 LGSN LHB LHFPL1 LHFPL2 LHFPL3 LHFPL3-AS1 LHFPL4 LHFPL5
LHFPL6 LHPP LHX1 LHX1-DT LHX2 LHX2-AS1 LHX3 LHX4 LHX5 LHX6 LHX8 LHX9 LIAS LIAT1 LIF LIF-AS1 LIFR LIFR-AS1 LIG1 LIG3 LIG4 LILRA1 LILRA2 LILRA4 LILRA5
LILRB1 LILRB2 LILRB3 LILRB4 LILRB5 LILRP2 LIMA1 LIMCH1 LIMD1 LIMD2 LIME1 LIMK1 LIMK2 LIMS1 LIMS2 LIN28A LIN28B LIN28B-AS1 LIN37 LIN52 LIN54 LIN7A LIN7B LIN7C LIN9
LINC-PINT LINC-ROR LINC00028 LINC00051 LINC00052 LINC00112 LINC00113 LINC00114 LINC00158 LINC00160 LINC00161 LINC00173 LINC00174 LINC00184 LINC00189 LINC00200 LINC00207 LINC00208 LINC00216 LINC00222 LINC00229 LINC00237 LINC00240 LINC00243 LINC00261
LINC00276 LINC00278 LINC00283 LINC00293 LINC00294 LINC00297 LINC00302 LINC00304 LINC00307 LINC00310 LINC00311 LINC00316 LINC00317 LINC00324 LINC00326 LINC00327 LINC00330 LINC00339 LINC00343 LINC00345 LINC00347 LINC00348 LINC00355 LINC00364 LINC00365
LINC00373 LINC00374 LINC00385 LINC00391 LINC00408 LINC00424 LINC00426 LINC00445 LINC00452 LINC00454 LINC00457 LINC00459 LINC00460 LINC00462 LINC00463 LINC00466 LINC00467 LINC00471 LINC00472 LINC00473 LINC00474 LINC00477 LINC00479 LINC00485 LINC00486
LINC00487 LINC00489 LINC00494 LINC00501 LINC00506 LINC00517 LINC00520 LINC00523 LINC00528 LINC00533 LINC00536 LINC00538 LINC00539 LINC00543 LINC00552 LINC00554 LINC00560 LINC00567 LINC00570 LINC00571 LINC00574 LINC00575 LINC00578 LINC00581 LINC00589
LINC00592 LINC00602 LINC00604 LINC00605 LINC00606 LINC00607 LINC00609 LINC00612 LINC00619 LINC00620 LINC00622 LINC00624 LINC00628 LINC00629 LINC00635 LINC00639 LINC00652 LINC00654 LINC00656 LINC00658 LINC00659 LINC00661 LINC00662 LINC00664 LINC00665
LINC00667 LINC00668 LINC00670 LINC00671 LINC00676 LINC00680 LINC00682 LINC00685 LINC00687 LINC00689 LINC00690 LINC00698 LINC00703 LINC00706 LINC00707 LINC00710 LINC00836 LINC00837 LINC00838 LINC00839 LINC00845 LINC00846 LINC00847 LINC00850 LINC00851
LINC00852 LINC00853 LINC00856 LINC00857 LINC00861 LINC00862 LINC00863 LINC00867 LINC00868 LINC00869 LINC00870 LINC00877 LINC00879 LINC00880 LINC00881 LINC00885 LINC00886 LINC00896 LINC00898 LINC00901 LINC00906 LINC00907 LINC00908 LINC00910 LINC00917
LINC00921 LINC00922 LINC00926 LINC00928 LINC00929 LINC00933 LINC00934 LINC00937 LINC00939 LINC00941 LINC00942 LINC00945 LINC00951 LINC00954 LINC00957 LINC00958 LINC00960 LINC00964 LINC00968 LINC00974 LINC00989 LINC00993 LINC00996 LINC01003 LINC01005
LINC01010 LINC01011 LINC01012 LINC01013 LINC01016 LINC01018 LINC01020 LINC01029 LINC01031 LINC01036 LINC01038 LINC01040 LINC01043 LINC01056 LINC01066 LINC01069 LINC01072 LINC01074 LINC01082 LINC01087 LINC01089 LINC01090 LINC01091 LINC01093 LINC01095
LINC01097 LINC01098 LINC01100 LINC01101 LINC01103 LINC01104 LINC01108 LINC01115 LINC01116 LINC01117 LINC01121 LINC01124 LINC01126 LINC01128 LINC01132 LINC01133 LINC01134 LINC01140 LINC01143 LINC01144 LINC01145 LINC01148 LINC01149 LINC01152 LINC01159
LINC01162 LINC01163 LINC01164 LINC01168 LINC01169 LINC01176 LINC01177 LINC01179 LINC01191 LINC01192 LINC01203 LINC01204 LINC01206 LINC01210 LINC01215 LINC01224 LINC01227 LINC01228 LINC01229 LINC01231 LINC01233 LINC01234 LINC01235 LINC01243 LINC01250
LINC01251 LINC01252 LINC01254 LINC01257 LINC01258 LINC01259 LINC01260 LINC01262 LINC01264 LINC01266 LINC01267 LINC01270 LINC01271 LINC01273 LINC01275 LINC01276 LINC01278 LINC01280 LINC01285 LINC01290 LINC01293 LINC01298 LINC01300 LINC01303 LINC01304
LINC01305 LINC01315 LINC01318 LINC01322 LINC01332 LINC01336 LINC01337 LINC01339 LINC01342 LINC01347 LINC01348 LINC01350 LINC01352 LINC01353 LINC01354 LINC01356 LINC01359 LINC01363 LINC01364 LINC01366 LINC01376 LINC01381 LINC01387 LINC01391 LINC01393
LINC01395 LINC01396 LINC01398 LINC01399 LINC01402 LINC01404 LINC01409 LINC01410 LINC01411 LINC01426 LINC01429 LINC01431 LINC01433 LINC01435 LINC01442 LINC01443 LINC01444 LINC01446 LINC01447 LINC01451 LINC01460 LINC01465 LINC01467 LINC01470 LINC01471
LINC01477 LINC01479 LINC01482 LINC01483 LINC01484 LINC01485 LINC01486 LINC01487 LINC01490 LINC01495 LINC01497 LINC01499 LINC01500 LINC01501 LINC01502 LINC01503 LINC01504 LINC01511 LINC01513 LINC01514 LINC01516 LINC01519 LINC01527 LINC01535 LINC01537
LINC01538 LINC01541 LINC01547 LINC01549 LINC01550 LINC01551 LINC01553 LINC01554 LINC01558 LINC01562 LINC01563 LINC01565 LINC01569 LINC01572 LINC01581 LINC01583 LINC01584 LINC01585 LINC01586 LINC01587 LINC01589 LINC01591 LINC01592 LINC01600 LINC01602
LINC01603 LINC01605 LINC01606 LINC01607 LINC01609 LINC01613 LINC01614 LINC01616 LINC01619 LINC01623 LINC01625 LINC01627 LINC01629 LINC01630 LINC01635 LINC01637 LINC01638 LINC01639 LINC01644 LINC01646 LINC01648 LINC01654 LINC01656 LINC01657 LINC01664
LINC01671 LINC01679 LINC01682 LINC01684 LINC01686 LINC01692 LINC01694 LINC01695 LINC01696 LINC01697 LINC01699 LINC01703 LINC01704 LINC01707 LINC01708 LINC01709 LINC01711 LINC01716 LINC01721 LINC01728 LINC01730 LINC01732 LINC01738 LINC01739 LINC01743
LINC01744 LINC01748 LINC01750 LINC01753 LINC01755 LINC01757 LINC01758 LINC01762 LINC01767 LINC01770 LINC01772 LINC01775 LINC01776 LINC01778 LINC01779 LINC01780 LINC01782 LINC01783 LINC01785 LINC01787 LINC01797 LINC01800 LINC01805 LINC01806 LINC01808
LINC01810 LINC01812 LINC01816 LINC01817 LINC01819 LINC01820 LINC01824 LINC01825 LINC01829 LINC01833 LINC01837 LINC01840 LINC01843 LINC01844 LINC01845 LINC01847 LINC01849 LINC01852 LINC01861 LINC01864 LINC01871 LINC01872 LINC01874 LINC01875 LINC01876
LINC01884 LINC01885 LINC01886 LINC01888 LINC01890 LINC01892 LINC01893 LINC01895 LINC01902 LINC01903 LINC01904 LINC01910 LINC01915 LINC01919 LINC01920 LINC01923 LINC01925 LINC01926 LINC01929 LINC01931 LINC01933 LINC01944 LINC01946 LINC01947 LINC01950
LINC01951 LINC01954 LINC01957 LINC01960 LINC01961 LINC01962 LINC01963 LINC01968 LINC01969 LINC01970 LINC01972 LINC01973 LINC01979 LINC01982 LINC01985 LINC01990 LINC01992 LINC01993 LINC01998 LINC02002 LINC02003 LINC02011 LINC02014 LINC02015 LINC02018
LINC02022 LINC02024 LINC02026 LINC02028 LINC02029 LINC02033 LINC02035 LINC02037 LINC02039 LINC02040 LINC02042 LINC02043 LINC02044 LINC02048 LINC02052 LINC02054 LINC02055 LINC02056 LINC02057 LINC02064 LINC02068 LINC02069 LINC02071 LINC02072 LINC02090
LINC02093 LINC02097 LINC02098 LINC02099 LINC02101 LINC02102 LINC02104 LINC02106 LINC02108 LINC02111 LINC02112 LINC02115 LINC02118 LINC02120 LINC02125 LINC02126 LINC02128 LINC02130 LINC02131 LINC02133 LINC02135 LINC02139 LINC02140 LINC02145 LINC02149
LINC02153 LINC02154 LINC02159 LINC02160 LINC02166 LINC02167 LINC02168 LINC02172 LINC02174 LINC02175 LINC02179 LINC02181 LINC02189 LINC02191 LINC02193 LINC02199 LINC02200 LINC02201 LINC02202 LINC02205 LINC02209 LINC02210 LINC02210-CRHR1 LINC02212 LINC02215
LINC02217 LINC02218 LINC02219 LINC02223 LINC02226 LINC02232 LINC02236 LINC02240 LINC02242 LINC02243 LINC02245 LINC02248 LINC02249 LINC02251 LINC02253 LINC02256 LINC02259 LINC02260 LINC02262 LINC02263 LINC02265 LINC02266 LINC02268 LINC02271 LINC02273
LINC02274 LINC02275 LINC02276 LINC02279 LINC02280 LINC02281 LINC02282 LINC02284 LINC02285 LINC02287 LINC02288 LINC02289 LINC02292 LINC02293 LINC02314 LINC02321 LINC02323 LINC02324 LINC02325 LINC02328 LINC02331 LINC02339 LINC02345 LINC02348 LINC02349
LINC02352 LINC02356 LINC02357 LINC02361 LINC02363 LINC02366 LINC02367 LINC02371 LINC02372 LINC02377 LINC02379 LINC02380 LINC02383 LINC02387 LINC02388 LINC02391 LINC02392 LINC02393 LINC02395 LINC02396 LINC02400 LINC02408 LINC02410 LINC02412 LINC02418
LINC02420 LINC02432 LINC02440 LINC02443 LINC02444 LINC02449 LINC02453 LINC02454 LINC02458 LINC02461 LINC02464 LINC02465 LINC02470 LINC02471 LINC02473 LINC02475 LINC02476 LINC02481 LINC02482 LINC02502 LINC02504 LINC02506 LINC02511 LINC02517 LINC02518
LINC02519 LINC02522 LINC02524 LINC02525 LINC02526 LINC02530 LINC02532 LINC02537 LINC02538 LINC02539 LINC02541 LINC02542 LINC02545 LINC02547 LINC02548 LINC02550 LINC02552 LINC02560 LINC02561 LINC02563 LINC02565 LINC02569 LINC02572 LINC02577 LINC02579
LINC02583 LINC02587 LINC02593 LINC02603 LINC02608 LINC02609 LINC02610 LINC02611 LINC02612 LINC02613 LINC02614 LINC02615 LINC02620 LINC02622 LINC02623 LINC02624 LINC02626 LINC02632 LINC02633 LINC02639 LINC02641 LINC02642 LINC02643 LINC02644 LINC02648
LINC02652 LINC02653 LINC02654 LINC02658 LINC02659 LINC02662 LINC02669 LINC02671 LINC02673 LINC02674 LINC02682 LINC02683 LINC02684 LINC02685 LINC02688 LINC02693 LINC02702 LINC02704 LINC02706 LINC02709 LINC02716 LINC02720 LINC02722 LINC02723 LINC02724
LINC02727 LINC02728 LINC02729 LINC02730 LINC02731 LINC02733 LINC02734 LINC02735 LINC02737 LINC02739 LINC02741 LINC02743 LINC02744 LINC02746 LINC02747 LINC02749 LINC02752 LINC02754 LINC02756 LINC02757 LINC02761 LINC02762 LINC02763 LINC02764 LINC02772
LINC02774 LINC02777 LINC02790 LINC02798 LINC02800 LINC02803 LINC02815 LINC02817 LINC02824 LINC02828 LINC02829 LINC02831 LINC02833 LINC02837 LINC02841 LINC02843 LINC02844 LINC02845 LINC02846 LINC02848 LINC02850 LINC02851 LINC02853 LINC02860 LINC02862
LINC02863 LINC02864 LINC02868 LINC02870 LINC02872 LINC02873 LINC02875 LINC02882 LINC02889 LINC02897 LINC02898 LINC02900 LINC02901 LINC02908 LINC02909 LINC02912 LINC02914 LINC02915 LINC02920 LINC02925 LINC02930 LINC02931 LINC02932 LINC02941 LINC02944
LINC02945 LINC02950 LINC02954 LINC02955 LINC02958 LINC02963 LINC02965 LINC02971 LINC02980 LINC02981 LINC02982 LINC02983 LINC02985 LINC02987 LINC02995 LINC02997 LINC03002 LINC03007 LINC03008 LINC03009 LINC03011 LINC03013 LINC03014 LINC03015 LINC03016
LINC03017 LINC03019 LINC03021 LINC03022 LINC03023 LINC03033 LINC03034 LINC03040 LINC03041 LINC03042 LINC03043 LINC03046 LINC03048 LINC03050 LINC03051 LINC03052 LINC03057 LINC03062 LINC03063 LINC03064 LINC03065 LINC03070 LINC03078 LINC03084 LINC03093
LINC03095 LINC03100 LINC03102 LINC03103 LINC03107 LINC03110 LINC03125 LINC03126 LINC03129 LINC03133 LINC03140 LINC03143 LINC03146 LINC03199 LINC03209 LINC03234 LINC03235 LINGO1 LINGO1-AS1 LINGO1-AS2 LINGO1-AS3 LINGO3 LINGO4 LINS1 LIPA
LIPC LIPC-AS1 LIPE LIPF LIPG LIPH LIPM LIPT1 LIPT2 LIPT2-AS1 LITAF LITAFD LITATS1 LIX1 LIX1L LIX1L-AS1 LKAAEAR1 LL0XNC01-250H12.3 LL22NC01-81G9.3 LLGL1 LLGL2 LLPH LLPH-DT LMAN1 LMAN1L
LMAN2 LMAN2L LMBR1 LMBR1L LMBRD1 LMBRD2 LMCD1 LMF1 LMF2 LMLN LMNA LMNB1 LMNB1-DT LMNB2 LMNTD1 LMNTD2 LMNTD2-AS1 LMO1 LMO2 LMO3 LMO4 LMO7 LMO7-AS1 LMOD1 LMOD2
LMOD3 LMTK1 LMTK2 LMTK3 LMX1B LMX1B-DT LNC-LBCS LNC-RHL1 LNCARSR LNCATV LNCEGFL7OS LNCMB1 LNCMB2 LNCOC1 LNCOG LNCSRLR LNCTAM34A LNP1 LNPEP LNPK LNX1 LNX1-AS1 LNX1-AS2 LNX2 LOC100128059
LOC100128079 LOC100128093 LOC100128293 LOC100128362 LOC100128674 LOC100128770 LOC100128833 LOC100128906 LOC100128993 LOC100129344 LOC100129367 LOC100129422 LOC100129554 LOC100129573 LOC100129844 LOC100129923 LOC100130018 LOC100130121 LOC100130268 LOC100130357 LOC100130548 LOC100130587 LOC100130602 LOC100130612 LOC100130714
LOC100130731 LOC100130801 LOC100130881 LOC100131041 LOC100131425 LOC100131465 LOC100131496 LOC100132078 LOC100132172 LOC100132659 LOC100132834 LOC100132857 LOC100133102 LOC100286997 LOC100287148 LOC100287243 LOC100287290 LOC100287355 LOC100287539 LOC100287792 LOC100287808 LOC100288001 LOC100288097 LOC100288123 LOC100288172
LOC100288233 LOC100288416 LOC100288510 LOC100288590 LOC100288637 LOC100288763 LOC100289091 LOC100289230 LOC100289470 LOC100289479 LOC100289518 LOC100418723 LOC100418885 LOC100418888 LOC100418965 LOC100419046 LOC100419073 LOC100419092 LOC100419293 LOC100419318 LOC100419366 LOC100419447 LOC100419503 LOC100419512 LOC100419562
LOC100419572 LOC100419624 LOC100419641 LOC100419654 LOC100419668 LOC100419685 LOC100419774 LOC100419859 LOC100419928 LOC100419977 LOC100420011 LOC100420057 LOC100420066 LOC100420089 LOC100420096 LOC100420114 LOC100420119 LOC100420205 LOC100420211 LOC100420214 LOC100420228 LOC100420247 LOC100420254 LOC100420298 LOC100420320
LOC100420347 LOC100420423 LOC100420424 LOC100420514 LOC100420531 LOC100420534 LOC100420658 LOC100420683 LOC100420800 LOC100420845 LOC100420864 LOC100420872 LOC100420899 LOC100420930 LOC100420966 LOC100420981 LOC100420990 LOC100421028 LOC100421100 LOC100421116 LOC100421141 LOC100421160 LOC100421173 LOC100421202 LOC100421257
LOC100421259 LOC100421273 LOC100421330 LOC100421347 LOC100421402 LOC100421465 LOC100421527 LOC100421622 LOC100421646 LOC100421651 LOC100421658 LOC100421751 LOC100421775 LOC100421842 LOC100421868 LOC100421985 LOC100422024 LOC100422106 LOC100422189 LOC100422263 LOC100422274 LOC100422287 LOC100422300 LOC100422325 LOC100422398
LOC100422399 LOC100422418 LOC100422441 LOC100422453 LOC100422497 LOC100422513 LOC100422519 LOC100422526 LOC100422528 LOC100422587 LOC100422639 LOC100500719 LOC100505774 LOC100505942 LOC100505985 LOC100506235 LOC100506274 LOC100506444 LOC100506474 LOC100506551 LOC100506869 LOC100507053 LOC100507250 LOC100507336 LOC100507562
LOC100533631 LOC100533643 LOC100533667 LOC100533677 LOC100533679 LOC100533848 LOC100533852 LOC100631243 LOC100652758 LOC100652967 LOC100967223 LOC100996437 LOC100996660 LOC101060000 LOC101060021 LOC101060067 LOC101926907 LOC101926948 LOC101926956 LOC101926964 LOC101927018 LOC101927131 LOC101927143 LOC101927164 LOC101927237
LOC101927259 LOC101927269 LOC101927344 LOC101927377 LOC101927410 LOC101927413 LOC101927434 LOC101927450 LOC101927468 LOC101927495 LOC101927551 LOC101927557 LOC101927572 LOC101927588 LOC101927608 LOC101927609 LOC101927661 LOC101927687 LOC101927702 LOC101927708 LOC101927727 LOC101927769 LOC101927793 LOC101927798 LOC101927822
LOC101927839 LOC101927845 LOC101927879 LOC101927993 LOC101928008 LOC101928009 LOC101928014 LOC101928053 LOC101928093 LOC101928107 LOC101928196 LOC101928201 LOC101928253 LOC101928254 LOC101928266 LOC101928295 LOC101928401 LOC101928417 LOC101928446 LOC101928450 LOC101928499 LOC101928516 LOC101928596 LOC101928618 LOC101928622
LOC101928628 LOC101928708 LOC101928782 LOC101928796 LOC101928855 LOC101928881 LOC101928893 LOC101928894 LOC101928924 LOC101928937 LOC101928965 LOC101928994 LOC101929021 LOC101929053 LOC101929073 LOC101929104 LOC101929106 LOC101929124 LOC101929270 LOC101929297 LOC101929305 LOC101929308 LOC101929408 LOC101929460 LOC101929470
LOC101929488 LOC101929494 LOC101929566 LOC101929577 LOC101929609 LOC101929657 LOC101929698 LOC101929718 LOC101930028 LOC101930276 LOC102546299 LOC102606466 LOC102723305 LOC102723324 LOC102723364 LOC102723413 LOC102723536 LOC102723566 LOC102723670 LOC102723690 LOC102723701 LOC102723834 LOC102723838 LOC102723878 LOC102723944
LOC102723971 LOC102724019 LOC102724023 LOC102724087 LOC102724159 LOC102724323 LOC102724357 LOC102724446 LOC102724479 LOC102724511 LOC102724684 LOC102724710 LOC102724768 LOC102724849 LOC102724877 LOC105274304 LOC105369147 LOC105369167 LOC105369187 LOC105369308 LOC105369515 LOC105369558 LOC105369728 LOC105369736 LOC105369885
LOC105369908 LOC105369911 LOC105370024 LOC105370047 LOC105370061 LOC105370103 LOC105370409 LOC105370489 LOC105370532 LOC105370670 LOC105370764 LOC105370777 LOC105370781 LOC105370787 LOC105370792 LOC105370802 LOC105370906 LOC105370921 LOC105370941 LOC105370947 LOC105370969 LOC105370993 LOC105371006 LOC105371022 LOC105371046
LOC105371062 LOC105371083 LOC105371129 LOC105371240 LOC105371279 LOC105371296 LOC105371335 LOC105371430 LOC105371508 LOC105371574 LOC105371734 LOC105371757 LOC105371762 LOC105371773 LOC105371789 LOC105371824 LOC105371856 LOC105371899 LOC105371956 LOC105371993 LOC105372035 LOC105372061 LOC105372066 LOC105372068 LOC105372107
LOC105372126 LOC105372143 LOC105372146 LOC105372155 LOC105372165 LOC105372244 LOC105372253 LOC105372295 LOC105372316 LOC105372321 LOC105372424 LOC105372430 LOC105372441 LOC105372480 LOC105372524 LOC105372558 LOC105372705 LOC105372710 LOC105372725 LOC105372738 LOC105372747 LOC105372969 LOC105372988 LOC105372990 LOC105373100
LOC105373223 LOC105373346 LOC105373352 LOC105373418 LOC105373440 LOC105373496 LOC105373525 LOC105373757 LOC105373888 LOC105373953 LOC105373974 LOC105374041 LOC105374042 LOC105374088 LOC105374235 LOC105374328 LOC105374409 LOC105374428 LOC105374593 LOC105374629 LOC105374647 LOC105374796 LOC105374901 LOC105374971 LOC105374989
LOC105375050 LOC105375070 LOC105375115 LOC105375166 LOC105375224 LOC105375233 LOC105375303 LOC105375341 LOC105375342 LOC105375344 LOC105375448 LOC105375589 LOC105375610 LOC105375614 LOC105375623 LOC105375635 LOC105375638 LOC105375743 LOC105375781 LOC105375814 LOC105375826 LOC105375844 LOC105375861 LOC105375875 LOC105375878
LOC105375888 LOC105375903 LOC105375924 LOC105376034 LOC105376060 LOC105376070 LOC105376174 LOC105376350 LOC105376412 LOC105376429 LOC105376654 LOC105376713 LOC105376805 LOC105376892 LOC105376944 LOC105377134 LOC105377155 LOC105377198 LOC105377203 LOC105377261 LOC105377329 LOC105377480 LOC105377489 LOC105377543 LOC105377603
LOC105377797 LOC105377858 LOC105377862 LOC105378066 LOC105378242 LOC105378289 LOC105378333 LOC105378482 LOC105378933 LOC105379030 LOC105379109 LOC105379178 LOC105379224 LOC105379311 LOC105379327 LOC105379340 LOC105379350 LOC105379829 LOC107984010 LOC107984098 LOC107984365 LOC107984574 LOC107984643 LOC107984807 LOC107984851
LOC107984948 LOC107984970 LOC107985020 LOC107985122 LOC107985126 LOC107985222 LOC107985380 LOC107985532 LOC107985579 LOC107985645 LOC107985792 LOC107986163 LOC107986178 LOC107986237 LOC107986277 LOC107986337 LOC107986400 LOC107986448 LOC107986768 LOC107986837 LOC107986951 LOC107987014 LOC107987282 LOC107987327 LOC110467521
LOC112267969 LOC112267992 LOC112268136 LOC112268162 LOC112268173 LOC112268176 LOC112268198 LOC112268252 LOC112268270 LOC112268410 LOC112268411 LOC112268431 LOC115308161 LOC117779438 LOC119746555 LOC122455340 LOC122526780 LOC124900175 LOC124900178 LOC124900179 LOC124900185 LOC124900186 LOC124900188 LOC124900192 LOC124900193
LOC124900196 LOC124900198 LOC124900201 LOC124900206 LOC124900209 LOC124900212 LOC124900217 LOC124900220 LOC124900222 LOC124900225 LOC124900228 LOC124900229 LOC124900230 LOC124900237 LOC124900239 LOC124900240 LOC124900242 LOC124900243 LOC124900246 LOC124900247 LOC124900256 LOC124900261 LOC124900264 LOC124900267 LOC124900268
LOC124900269 LOC124900270 LOC124900275 LOC124900277 LOC124900284 LOC124900285 LOC124900291 LOC124900293 LOC124900295 LOC124900297 LOC124900298 LOC124900306 LOC124900307 LOC124900309 LOC124900310 LOC124900311 LOC124900313 LOC124900314 LOC124900316 LOC124900320 LOC124900322 LOC124900323 LOC124900324 LOC124900325 LOC124900332
LOC124900339 LOC124900346 LOC124900347 LOC124900352 LOC124900361 LOC124900370 LOC124900371 LOC124900372 LOC124900382 LOC124900394 LOC124900398 LOC124900400 LOC124900406 LOC124900410 LOC124900414 LOC124900423 LOC124900425 LOC124900427 LOC124900428 LOC124900429 LOC124900430 LOC124900431 LOC124900432 LOC124900433 LOC124900436
LOC124900437 LOC124900438 LOC124900439 LOC124900440 LOC124900443 LOC124900447 LOC124900449 LOC124900452 LOC124900453 LOC124900457 LOC124900460 LOC124900469 LOC124900470 LOC124900473 LOC124900476 LOC124900498 LOC124900500 LOC124900516 LOC124900517 LOC124900518 LOC124900520 LOC124900522 LOC124900524 LOC124900527 LOC124900533
LOC124900534 LOC124900535 LOC124900536 LOC124900537 LOC124900539 LOC124900540 LOC124900541 LOC124900551 LOC124900555 LOC124900556 LOC124900557 LOC124900558 LOC124900561 LOC124900562 LOC124900563 LOC124900577 LOC124900637 LOC124900638 LOC124900775 LOC124900824 LOC124900838 LOC124900883 LOC124900886 LOC124900891 LOC124900893
LOC124901020 LOC124901051 LOC124901075 LOC124901122 LOC124901165 LOC124901168 LOC124901186 LOC124901189 LOC124901196 LOC124901197 LOC124901355 LOC124901405 LOC124901409 LOC124901449 LOC124901499 LOC124901508 LOC124901509 LOC124901525 LOC124901526 LOC124901582 LOC124901604 LOC124901612 LOC124901856 LOC124901858 LOC124901861
LOC124901990 LOC124902013 LOC124902062 LOC124902076 LOC124902081 LOC124902100 LOC124902105 LOC124902108 LOC124902178 LOC124902280 LOC124902324 LOC124902333 LOC124902439 LOC124902453 LOC124902477 LOC124902479 LOC124902571 LOC124902573 LOC124902595 LOC124902623 LOC124902629 LOC124902665 LOC124902723 LOC124902727 LOC124902752
LOC124902769 LOC124902803 LOC124902819 LOC124902824 LOC124902826 LOC124902827 LOC124902847 LOC124902860 LOC124902888 LOC124902923 LOC124902940 LOC124902964 LOC124903026 LOC124903031 LOC124903037 LOC124903074 LOC124903092 LOC124903098 LOC124903372 LOC124903387 LOC124903398 LOC124903413 LOC124903420 LOC124903421 LOC124903422
LOC124903523 LOC124903567 LOC124903587 LOC124903590 LOC124903629 LOC124903667 LOC124903784 LOC124903852 LOC124903916 LOC124903931 LOC124904039 LOC124904048 LOC124904072 LOC124904117 LOC124904137 LOC124904151 LOC124904152 LOC124904154 LOC124904242 LOC124904332 LOC124904411 LOC124904441 LOC124904478 LOC124904522 LOC124904535
LOC124904542 LOC124904544 LOC124904546 LOC124904580 LOC124904582 LOC124904613 LOC124904642 LOC124904666 LOC124904668 LOC124904669 LOC124904671 LOC124904686 LOC124904687 LOC124904695 LOC124904701 LOC124904710 LOC124904767 LOC124904769 LOC124904795 LOC124904802 LOC124904806 LOC124904809 LOC124904863 LOC124904880 LOC124904882
LOC124904890 LOC124904917 LOC124904963 LOC124904965 LOC124904974 LOC124904975 LOC124904983 LOC124904984 LOC124905012 LOC124905013 LOC124905065 LOC124905067 LOC124905068 LOC124905069 LOC124905119 LOC124905134 LOC124905170 LOC124905258 LOC124905266 LOC124905268 LOC124905716 LOC124905951 LOC124906013 LOC124906140 LOC124906141
LOC124906142 LOC124906144 LOC124906147 LOC124906189 LOC124906195 LOC124906209 LOC124906339 LOC124906346 LOC124906348 LOC124906350 LOC124906377 LOC124906379 LOC124906551 LOC124906712 LOC124906892 LOC124907725 LOC124907760 LOC124907880 LOC124907890 LOC124907978 LOC124909376 LOC124909383 LOC124909401 LOC124909446 LOC127814295
LOC154449 LOC158434 LOC196469 LOC283038 LOC283299 LOC283683 LOC284788 LOC284798 LOC285097 LOC285638 LOC285804 LOC286083 LOC286177 LOC317727 LOC338694 LOC339298 LOC339685 LOC339966 LOC340512 LOC345471 LOC347097 LOC375196 LOC388282 LOC389199 LOC389602
LOC390251 LOC390846 LOC391674 LOC391741 LOC392145 LOC392436 LOC392787 LOC400036 LOC400347 LOC400748 LOC402192 LOC403312 LOC441179 LOC442225 LOC613206 LOC643307 LOC643381 LOC644169 LOC645266 LOC645967 LOC646012 LOC646112 LOC646548 LOC646804 LOC646870
LOC647132 LOC651644 LOC728488 LOC729141 LOC729532 LOC729654 LOC729732 LOC730098 LOC730338 LOC730668 LOC732229 LOC780529 LOC791091 LOC93429 LOH12CR2 LONP1 LONP2 LONRF1 LONRF3 LOX LOXHD1 LOXL1 LOXL1-AS1 LOXL2 LOXL2-AS1
LOXL3 LOXL4 LPAL2 LPAR1 LPAR2 LPAR3 LPAR5 LPAR6 LPCAT1 LPCAT2 LPCAT2BP LPCAT3 LPCAT4 LPGAT1 LPGAT1-AS1 LPIN1 LPIN2 LPIN3 LPL LPO LPP LPP-AS2 LPXN LRAT LRATD1
LRATD2 LRBA LRBA-AS1 LRCH1 LRCH3 LRCH4 LRCOL1 LRFN2 LRFN3 LRFN4 LRFN5 LRG1 LRGUK LRIF1 LRIG1 LRIG2 LRIG2-DT LRIG3 LRIG3-DT LRIT1 LRIT3 LRMDA LRP1 LRP1-AS LRP10
LRP11 LRP11-AS1 LRP12 LRP1B LRP2 LRP2BP LRP2BP-AS1 LRP3 LRP4 LRP4-AS1 LRP5 LRP5L LRP6 LRP8 LRPAP1 LRPPRC LRR1 LRRC1 LRRC1-DT LRRC14 LRRC15 LRRC17 LRRC2 LRRC20 LRRC23
LRRC24 LRRC25 LRRC27 LRRC28 LRRC3-DT LRRC30 LRRC32 LRRC32-AS1 LRRC34 LRRC34P2 LRRC36 LRRC37A11P LRRC37A13P LRRC37A14P LRRC37A16P LRRC37A17P LRRC37A3 LRRC37A5P LRRC37A6P LRRC37A7P LRRC37B LRRC39 LRRC3B LRRC4 LRRC40
LRRC41 LRRC42 LRRC43 LRRC45 LRRC46 LRRC47 LRRC49 LRRC4B LRRC4C LRRC51 LRRC52-AS1 LRRC56 LRRC57 LRRC58 LRRC59 LRRC61 LRRC63 LRRC66 LRRC69 LRRC7 LRRC7-AS1 LRRC70 LRRC71 LRRC72 LRRC73
LRRC74B LRRC75A LRRC75B LRRC77P LRRC78P LRRC8A LRRC8B LRRC8C LRRC8C-DT LRRC8D LRRC9 LRRCC1 LRRD1 LRRFIP1 LRRFIP2 LRRFIP2P1 LRRIQ1 LRRIQ3 LRRK1 LRRK2 LRRN1 LRRN2 LRRN3 LRRN4 LRRTM2
LRRTM3 LRRTM4 LRRTM4-AS1 LRSAM1 LRTM1 LRTM2 LRTM3 LRWD1 LSAMP LSAMP-AS1 LSG1 LSINCT5 LSM1 LSM10 LSM11 LSM12 LSM14A LSM14B LSM1P2 LSM2 LSM2P1 LSM3 LSM4 LSM5 LSM6
LSM7 LSM8 LSMEM1 LSP1 LSP1P1 LSR LSS LST1 LTA LTA4H LTAP1 LTB LTB4R LTB4R2 LTBP1 LTBP2 LTBP3 LTBP4 LTBR LTC4S LTF LTK LTN1 LTO1 LTV1
LUADT1 LUC7L LUC7L2 LUC7L3 LUCAT1 LUM LURAP1 LURAP1L LURAP1L-AS1 LUZP1 LUZP2 LUZP4 LUZP4P1 LVRN LXN LY6E LY6G5B LY6G5C LY6G6F LY6G6F-LY6G6D LY6H LY6K LY6S-AS1 LY75 LY75-CD302
LY86 LY86-AS1 LY9 LY96 LYAR LYG1 LYG2 LYL1 LYN LYNX1 LYPD1 LYPD3 LYPD4 LYPD5 LYPD6 LYPD6B LYPD8 LYPLA1 LYPLA2 LYPLAL1 LYPLAL1-DT LYRM1 LYRM2 LYRM4 LYRM7

Factor: GATA2 (GATA binding protein 2)
